Golgi stack
Drosophila melanogaster, Gene Ontology annotations

The set of thin, flattened membrane-bounded compartments, called cisternae, that form the central portion of the Golgi complex. The stack usually comprises cis, medial, and trans cisternae; the cis- and trans-Golgi networks are not considered part of the stack.

Identifier: GO:0005795
Synonyms: Golgi cisternae
Parent terms: is a Golgi apparatus subcompartment
Child terms with annotated genes: Golgi cisterna (49)
Aspect: cellular component
Evidence codes: IBA biological aspect of ancestor; IDA direct assay; IEA electronic annotation; IGI genetic interaction; NAS non-traceable author statement

Genes annotated directly (27):
- alpha-Man-IIa (alpha-Mannosidase class II a): located in, NAS PMID:11514618
- Arf1 (ADP ribosylation factor 1): located in, IDA PMID:22349697
- ArfGAP1 (ADP-ribosylation factor GTPase activating protein 1): located in, IGI with garz PMID:22349697
- aux (auxilin): located in, IDA PMID:21343365
- beta'COP (Coat Protein (coatomer) beta'): located in, IDA PMID:22349697
- fng (fringe): located in, IDA PMID:11514618
- g (garnet): located in, IDA PMID:11514618
- GM130 (Golgi matrix protein 130 kD): located in, IDA PMID:11514618
- Gmap (Golgi microtubule-associated protein): located in, IDA PMID:16904228
- Grasp65 (Grasp65): located in, IDA PMID:15975913
- Lrrk (Leucine-rich repeat kinase): located in, IDA PMID:26216903
- Mgat2 (Mannosyl (alpha-1,6-)-glycoprotein beta-1,2-N-acetylglucosaminyltransferase): located in, IEA
- p115 (p115): is active in, IBA | located in, IDA PMID:11514618; IDA PMID:12876273; IEA
- Pgant1 (Polypeptide N-Acetylgalactosaminyltransferase 1): located in, NAS PMID:12829714
- Pgant2 (Polypeptide N-Acetylgalactosaminyltransferase 2): located in, NAS PMID:12829714
- Pgant3 (Polypeptide N-Acetylgalactosaminyltransferase 3): located in, NAS PMID:12829714
- Pgant35A (Polypeptide N-acetylgalactosaminyltransferase 35A): located in, NAS PMID:11925446
- Pgant4 (Polypeptide N-Acetylgalactosaminyltransferase 4): located in, NAS PMID:12829714
- Pgant5 (Polypeptide N-Acetylgalactosaminyltransferase 5): located in, NAS PMID:12829714
- Pgant6 (Polypeptide N-Acetylgalactosaminyltransferase 6): located in, NAS PMID:12829714
- Pgant7 (Polypeptide N-Acetylgalactosaminyltransferase 7): located in, NAS PMID:12829714
- Pgant8 (Polypeptide N-Acetylgalactosaminyltransferase 8): located in, NAS PMID:12829714
- rod (rough deal): located in, IDA PMID:22685323
- Sec23 (Secretory 23): located in, IDA PMID:11514618
- Sec31 (Secretory 31): located in, IDA PMID:11514618
- Sulf1 (Sulfated): located in, IEA
- Zw10 (Zeste-white 10): located in, IDA PMID:22685323; IEA

Genes annotated directly: is active in, IBA (4):
Nsf2, CG31495, comt, Mgat4a

Further genes annotated to more specific terms (44):
CG14511, CG14971, CG6569, CG8708, CG8841, CG9536, CG9590, Chpf, Chsy, Csgalnact, frc, FucT6, FucTA, FucTB, FucTC, FucTD, garz, GCC185, GCC88, Glg1, Golgin245, Golgin84, Golgin97, Gorab, Gos28,
GPHR, lva, Mgat1, opm, Papst2, Pgant9, Rab30, Sar1, sau, scat, senju, sfl, SiaT, SPoCk, Syx16, Tango1, Ugalt, Uxs, ZnT86D
